DGIdb Drug Targets 2026
Organism: Homo sapiens
Source: Harmonizome
Sets of proteins targeted by drugs by data aggregation

GLP1R (GLUCAGON-LIKE PEPTIDE 1-(7-36) AMIDE)
MSLN (AUTOLOGOUS MESOTHELIN-SPECIFIC CAR-T CELLS)
NMBR, GRPR (GASTRIN RELEASING PEPTIDE(14-27) (HUMAN))
HDAC8 (SZUH280)
MGMT, GSTP1 (EXATECAN MESYLATE)
P2RX3 (GEFAPIXANT CITRATE)
CASK (COMPOUND 26 [PMID: 34543009])
PPP1CA, PPP2CA, CYP3A4 (OKADAIC ACID; A polycyclic ether that has formula C44H68O13. (Chemical Entities of Biological Interest Ontology, CHEBI_44658))
PRTN3, CTSG, ELANE (COMPOUND 4G [PMID: 22595175])
OXTR (L-368,930)
MTNR1B ([125I]DIV880)
JUN, MAPK1, HRH1, KCNH2 (DIPHENHYDRAMINE HYDROCHLORIDE)
GSK3B (COMPOUND 4G [PMID: 2680437])
HRH3 (CIPRALISANT MALEATE)
CERK (NVP 231)
GSK3A, CDK5, CDK1, CDK2 (6-PHENYL[5H]PYRROLO[2,3-B]PYRAZINE)
IL18 (TADEKINIG ALFA)
SSTR4 (H-C[CYS-PHE-LAGL(NΒME,BENZOYL)-TRP-LYS-THR-PHE-CYS]-OH)
VIPR2, VIPR1 (PHI)
P2RY2 (MRS2698)
IL13RA1, IL13RA2, IL4R, EEF2 (CINTREDEKIN BESUDOTOX)
JAK2 (AC-430)
PPID, PPIA (SCY-635)
LPAR1 (ONO-3080573)
CTSK (ONO-5334)
MCOLN3 (ARECOLINE HYDROBROMIDE)
GRPR (NEUROMEDIN C)
FLT3 (SHP2 INHIBITOR ERAS-601)
CYP4Z1 (COMPOUND 7 [PMID: 32302132])
MC3R ([D-TRP8]Γ-MSH)
